Organism: Homo sapiens
Source: Harmonizome dataset GO Biological Process Annotations 2023
Set type: biological process
Association: gene-biological process associations from curated gene annotations
Measurement: association by literature curation

Genes (67):
- ABCA7 (ATP binding cassette subfamily A member 7)
- ABL1 (ABL proto-oncogene 1, non-receptor tyrosine kinase)
- ABL2 (ABL proto-oncogene 2, non-receptor tyrosine kinase)
- AP2S1 (adaptor related protein complex 2 subunit sigma 1)
- APOE (apolipoprotein E)
- ARFGAP3 (ARF GTPase activating protein 3)
- CALY (calcyon neuron specific vesicular protein)
- CBLL1 (Cbl proto-oncogene like 1)
- CCL19 (C-C motif chemokine ligand 19)
- CD151 (CD151 molecule (Raph blood group))
- CD177 (CD177 molecule)
- CD22 (CD22 molecule)
- CDH13 (cadherin 13)
- CLIP3 (CAP-Gly domain containing linker protein 3)
- DAB2 (DAB adaptor protein 2)
- DLL1 (delta like canonical Notch ligand 1)
- EPHA3 (EPH receptor A3)
- FGR (FGR proto-oncogene, Src family tyrosine kinase)
- FLOT1 (flotillin 1)
- GPC3 (glypican 3)
- HCK (HCK proto-oncogene, Src family tyrosine kinase)
- HIP1 (huntingtin interacting protein 1)
- HIP1R (huntingtin interacting protein 1 related)
- ITGAV (integrin subunit alpha V)
- LETMD1 (LETM1 domain containing 1)
- LGALS3 (galectin 3)
- LILRB1 (leukocyte immunoglobulin like receptor B1)
- LRP1 (LDL receptor related protein 1)
- LRPAP1 (LDL receptor related protein associated protein 1)
- LRSAM1 (leucine rich repeat and sterile alpha motif containing 1)
- MCTP1 (multiple C2 and transmembrane domain containing 1)
- MTMR2 (myotubularin related protein 2)
- OLFM4 (olfactomedin 4)
- OPHN1 (oligophrenin 1)
- PACSIN1 (protein kinase C and casein kinase substrate in neurons 1)
- PACSIN2 (protein kinase C and casein kinase substrate in neurons 2)
- PACSIN3 (protein kinase C and casein kinase substrate in neurons 3)
- PICALM (phosphatidylinositol binding clathrin assembly protein)
- PRKD1 (protein kinase D1)
- PTPN1 (protein tyrosine phosphatase non-receptor type 1)
- PTPRC (protein tyrosine phosphatase receptor type C)
- RAB17 (RAB17, member RAS oncogene family)
- RAB4A (RAB4A, member RAS oncogene family)
- RAB4B (RAB4B, member RAS oncogene family)
- RAB5B (RAB5B, member RAS oncogene family)
- RIT2 (Ras like without CAAX 2)
- ROCK1 (Rho associated coiled-coil containing protein kinase 1)
- RUBCN (rubicon autophagy regulator)
- RUFY1 (RUN and FYVE domain containing 1)
- RUFY2 (RUN and FYVE domain containing 2)
- SCAMP5 (secretory carrier membrane protein 5)
- SCARB1 (scavenger receptor class B member 1)
- SMPD1 (sphingomyelin phosphodiesterase 1)
- SNCA (synuclein alpha)
- SNX12 (sorting nexin 12)
- SNX17 (sorting nexin 17)
- SNX33 (sorting nexin 33)
- SPHK1 (sphingosine kinase 1)
- SRC (SRC proto-oncogene, non-receptor tyrosine kinase)
- STON1 (stonin 1)
- STON2 (stonin 2)
- SYK (spleen associated tyrosine kinase)
- SYT11 (synaptotagmin 11)
- SYT7 (synaptotagmin 7)
- TFR2 (transferrin receptor 2)
- TSC2 (TSC complex subunit 2)
- ZFYVE16 (zinc finger FYVE-type containing 16)

Gene list: regulation of endocytosis
Any process that modulates the frequency, rate or extent of endocytosis. (Gene Ontology, GO_0030100)
Link: http://amigo.geneontology.org/amigo/term/GO_0030100
